# cycloartenol synthase activity

Organism: Dictyostelium discoideum
Source: Gene Ontology annotations
Aspect: molecular function
Evidence codes: IDA direct assay; IEA electronic annotation

Catalysis of the reaction: (S)-2,3-epoxysqualene = cycloartenol.

Genes annotated directly (1):
- cas1 (cycloartenol synthase): enables, IDA PMID:10783001; IEA

Identifier: GO:0016871
Synonyms: oxidosqualene:cycloartenol cyclase activity
Parent terms: is a oxidosqualene cyclase activity
